# dorsal multidendritic neuron ddaD

Organism: Drosophila melanogaster
Source: FlyBase phenotype annotations (phenotypic class, or the anatomical structure affected)

Genes whose perturbation gives this phenotype (1):
- Nrg (Neuroglian): Nrg<l7>; Nrg<l7> PMID:16920632; Nrg<l3> (conditional ts); 1 more
